GO term: cytidine deaminase activity
Species: Aspergillus nidulans FGSC A4
Database: Gene Ontology annotations
Description: Catalysis of the reaction: cytidine + H+ + H2O = uridine + NH4 and deoxycytidine + H+ + H2O = deoxyuridine + NH4+.
Identifier: GO:0004126
Synonyms: (deoxy)cytidine deaminase activity
Parent terms: is a hydrolase activity, acting on carbon-nitrogen (but not peptide) bonds, in cyclic amidines; is a deaminase activity
Aspect: molecular function
Evidence codes: IBA biological aspect of ancestor; IEA electronic annotation

Genes annotated directly (1):
- ANIA_11146 (cytidine deaminase): enables, IBA; IEA
